# TP53

Organism: Homo sapiens
Source: miEAA, TransmiR Transcription factors precursor

microRNAs (553):
hsa-mir-506, hsa-mir-5089, hsa-mir-1914, hsa-mir-6746, hsa-mir-6836, hsa-mir-1226, hsa-mir-3192, hsa-mir-3064, hsa-mir-4707, hsa-mir-548e, hsa-mir-4503, hsa-mir-578, hsa-mir-300, hsa-mir-7973-2, hsa-mir-548ax, hsa-mir-6733, hsa-mir-425, hsa-mir-16-1, hsa-mir-1285-1, hsa-mir-6891, hsa-let-7i, hsa-mir-4478, hsa-mir-184, hsa-mir-639, hsa-mir-132,
hsa-mir-9986, hsa-mir-215, hsa-mir-4498, hsa-mir-181b-2, hsa-mir-619, hsa-mir-5087, hsa-mir-4420, hsa-mir-4688, hsa-mir-7109, hsa-mir-504, hsa-mir-6806, hsa-mir-6831, hsa-mir-2117, hsa-mir-4653, hsa-mir-4648, hsa-mir-149, hsa-mir-22, hsa-mir-568, hsa-mir-10393, hsa-mir-6847, hsa-mir-330, hsa-mir-200a, hsa-mir-6797, hsa-mir-591, hsa-mir-3177,
hsa-mir-933, hsa-mir-6512, hsa-mir-370, hsa-mir-4433a, hsa-mir-5584, hsa-mir-151a, hsa-mir-1250, hsa-mir-6730, hsa-mir-4517, hsa-mir-10526, hsa-mir-548aw, hsa-mir-146b, hsa-mir-4674, hsa-mir-760, hsa-mir-10396a, hsa-mir-5697, hsa-mir-590, hsa-mir-6747, hsa-mir-6077, hsa-mir-553, hsa-mir-3615, hsa-mir-3926-2, hsa-mir-16-2, hsa-mir-4723, hsa-mir-614,
hsa-mir-5587, hsa-mir-1275, hsa-mir-3189, hsa-mir-3943, hsa-mir-4756, hsa-mir-5094, hsa-mir-6743, hsa-mir-8083, hsa-mir-4514, hsa-mir-595, hsa-mir-6752, hsa-mir-3180-3, hsa-mir-1236, hsa-mir-5787, hsa-mir-4260, hsa-mir-3148, hsa-mir-6132, hsa-mir-548x, hsa-mir-937, hsa-mir-4280, hsa-mir-10a, hsa-mir-6889, hsa-mir-4738, hsa-mir-519d, hsa-mir-3194,
hsa-mir-1288, hsa-mir-6501, hsa-mir-7111, hsa-mir-3677, hsa-mir-145, hsa-mir-3939, hsa-mir-6866, hsa-mir-10b, hsa-mir-6511a-1, hsa-mir-15a, hsa-mir-3614, hsa-mir-7706, hsa-mir-551b, hsa-mir-326, hsa-mir-7113, hsa-mir-1244-2, hsa-mir-5690, hsa-mir-6081, hsa-mir-4663, hsa-mir-4635, hsa-mir-6883, hsa-mir-3185, hsa-mir-1538, hsa-mir-4520-1, hsa-mir-6874,
hsa-mir-6823, hsa-mir-4774, hsa-mir-1291, hsa-mir-6887, hsa-mir-4698, hsa-mir-4523, hsa-mir-3688-2, hsa-mir-659, hsa-mir-3922, hsa-mir-616, hsa-mir-486-1, hsa-mir-10399, hsa-mir-1304, hsa-mir-5585, hsa-mir-4690, hsa-mir-212, hsa-mir-20a, hsa-mir-548d-1, hsa-mir-3921, hsa-mir-6090, hsa-mir-3925, hsa-mir-6814, hsa-mir-548h-2, hsa-mir-3660, hsa-mir-4638,
hsa-mir-6773, hsa-mir-6784, hsa-mir-4692, hsa-mir-10525, hsa-mir-4451, hsa-mir-4721, hsa-mir-570, hsa-mir-125b-1, hsa-mir-936, hsa-mir-5047, hsa-mir-8087, hsa-mir-3912, hsa-mir-6840, hsa-mir-1243, hsa-mir-4450, hsa-mir-6782, hsa-mir-6886, hsa-mir-4426, hsa-mir-6750, hsa-mir-4312, hsa-mir-10394, hsa-mir-3972, hsa-mir-6852, hsa-mir-6862-1, hsa-mir-1206,
hsa-mir-1246, hsa-mir-324, hsa-mir-4672, hsa-mir-155, hsa-mir-3913-1, hsa-mir-1228, hsa-mir-4473, hsa-mir-9903, hsa-mir-3134, hsa-mir-601, hsa-mir-3159, hsa-mir-1289-1, hsa-mir-5700, hsa-mir-6780b, hsa-mir-3619, hsa-mir-9898, hsa-mir-3184, hsa-mir-6805, hsa-mir-139, hsa-mir-7106, hsa-mir-4258, hsa-mir-146a, hsa-mir-1287, hsa-mir-4685, hsa-mir-3180-1,
hsa-mir-6510, hsa-mir-4691, hsa-mir-3662, hsa-mir-6812, hsa-mir-125a, hsa-mir-298, hsa-mir-92a-1, hsa-mir-4304, hsa-mir-1272, hsa-mir-6751, hsa-mir-4479, hsa-mir-6871, hsa-mir-2277, hsa-mir-30e, hsa-mir-24-1, hsa-mir-27a, hsa-mir-4657, hsa-mir-644a, hsa-mir-3661, hsa-mir-3714, hsa-mir-4673, hsa-mir-1204, hsa-mir-4793, hsa-mir-4775, hsa-mir-4714,
hsa-mir-3143, hsa-mir-466, hsa-mir-4751, hsa-mir-10397, hsa-mir-6803, hsa-mir-3654, hsa-mir-3913-2, hsa-mir-4763, hsa-mir-224, hsa-mir-8077, hsa-mir-4642, hsa-mir-1271, hsa-mir-655, hsa-mir-320e, hsa-mir-4506, hsa-mir-1252, hsa-mir-4745, hsa-mir-548z, hsa-mir-10398, hsa-mir-2278, hsa-mir-548c, hsa-mir-4521, hsa-mir-10527, hsa-mir-30c-1, hsa-mir-940,
hsa-mir-6807, hsa-mir-7853, hsa-mir-583, hsa-mir-3611, hsa-mir-6726, hsa-mir-6516, hsa-mir-5689, hsa-mir-378h, hsa-mir-6124, hsa-mir-3613, hsa-mir-632, hsa-mir-6770-3, hsa-mir-3197, hsa-mir-4505, hsa-mir-378e, hsa-mir-548s, hsa-mir-200c, hsa-mir-6893, hsa-mir-6856, hsa-mir-5001, hsa-mir-6748, hsa-mir-6728, hsa-mir-9-2, hsa-mir-6828, hsa-mir-5698,
hsa-mir-935, hsa-mir-6850, hsa-mir-181a-2, hsa-mir-19b-1, hsa-mir-3191, hsa-mir-4492, hsa-mir-877, hsa-mir-150, hsa-mir-4646, hsa-mir-5692b, hsa-mir-5009, hsa-mir-29c, hsa-mir-6762, hsa-mir-1237, hsa-mir-548l, hsa-mir-4765, hsa-mir-6732, hsa-mir-8078, hsa-mir-4645, hsa-mir-489, hsa-mir-454, hsa-mir-1307, hsa-mir-938, hsa-mir-1976, hsa-mir-342,
hsa-mir-4716, hsa-mir-216a, hsa-mir-6819, hsa-mir-7705, hsa-mir-8059, hsa-mir-7854, hsa-mir-6839, hsa-mir-6770-1, hsa-mir-6815, hsa-mir-6842, hsa-mir-548ai, hsa-mir-6867, hsa-mir-548o-2, hsa-mir-148a, hsa-mir-4671, hsa-mir-6758, hsa-mir-6781, hsa-mir-4728, hsa-mir-647, hsa-mir-142, hsa-mir-4669, hsa-mir-198, hsa-mir-508, hsa-mir-6738, hsa-mir-3655,
hsa-mir-4448, hsa-mir-5003, hsa-mir-612, hsa-mir-12115, hsa-mir-6804, hsa-mir-4435-2, hsa-mir-4779, hsa-mir-4306, hsa-mir-1324, hsa-mir-1180, hsa-mir-1178, hsa-mir-4256, hsa-mir-6514, hsa-mir-6755, hsa-mir-604, hsa-mir-5191, hsa-mir-3651, hsa-let-7b, hsa-mir-4640, hsa-mir-2909, hsa-mir-6793, hsa-mir-12119, hsa-mir-7-1, hsa-mir-1277, hsa-mir-7850,
hsa-mir-1248, hsa-mir-4520-2, hsa-mir-1282, hsa-mir-638, hsa-mir-1302-8, hsa-mir-6798, hsa-mir-6841, hsa-mir-1244-1, hsa-mir-5706, hsa-mir-6505, hsa-mir-3926-1, hsa-mir-6079, hsa-mir-1908, hsa-mir-4296, hsa-mir-6872, hsa-mir-4730, hsa-mir-6736, hsa-mir-3935, hsa-mir-192, hsa-mir-653, hsa-mir-1587, hsa-mir-661, hsa-mir-6506, hsa-mir-210, hsa-mir-5188,
hsa-mir-11401, hsa-mir-4727, hsa-mir-5091, hsa-mir-127, hsa-mir-19a, hsa-mir-5702, hsa-mir-592, hsa-mir-23b, hsa-mir-103a-1, hsa-mir-4748, hsa-mir-193b, hsa-mir-4758, hsa-mir-630, hsa-mir-6895, hsa-mir-3196, hsa-mir-138-1, hsa-mir-6783, hsa-mir-1537, hsa-mir-3138, hsa-mir-4754, hsa-mir-3178, hsa-mir-33a, hsa-mir-6068, hsa-mir-4429, hsa-mir-3180-2,
hsa-mir-205, hsa-mir-605, hsa-mir-6080, hsa-mir-634, hsa-mir-100, hsa-mir-101-2, hsa-mir-4755, hsa-mir-6888, hsa-mir-29b-2, hsa-mir-8071-2, hsa-mir-3157, hsa-mir-3183, hsa-mir-4500, hsa-mir-5582, hsa-mir-452, hsa-mir-3160-1, hsa-mir-6775, hsa-mir-296, hsa-mir-3658, hsa-mir-106a, hsa-mir-7844, hsa-mir-335, hsa-mir-200b, hsa-mir-3146, hsa-mir-711,
hsa-mir-17, hsa-let-7a-2, hsa-mir-544b, hsa-mir-202, hsa-mir-6766, hsa-mir-3158-1, hsa-mir-181d, hsa-mir-4310, hsa-mir-429, hsa-mir-6821, hsa-mir-6829, hsa-mir-4655, hsa-mir-30b, hsa-mir-196a-1, hsa-let-7a-3, hsa-mir-663a, hsa-mir-5692c-2, hsa-mir-222, hsa-mir-584, hsa-mir-3934, hsa-mir-107, hsa-mir-4760, hsa-mir-6754, hsa-mir-7848, hsa-mir-6076,
hsa-mir-365a, hsa-mir-483, hsa-mir-4799, hsa-mir-6894, hsa-mir-4706, hsa-mir-4499, hsa-mir-4458, hsa-mir-4781, hsa-mir-12128, hsa-mir-4477b, hsa-mir-29a, hsa-mir-339, hsa-mir-3648-2, hsa-mir-4761, hsa-mir-196b, hsa-mir-499a, hsa-mir-588, hsa-mir-3136, hsa-mir-6515, hsa-mir-3165, hsa-mir-21, hsa-mir-1302-3, hsa-mir-34c, hsa-mir-6749, hsa-mir-423,
hsa-mir-3646, hsa-mir-4276, hsa-mir-141, hsa-mir-8082, hsa-mir-4529, hsa-mir-6825, hsa-mir-502, hsa-mir-606, hsa-mir-10395, hsa-mir-548a-3, hsa-mir-34b, hsa-mir-32, hsa-mir-15b, hsa-mir-6878, hsa-mir-3164, hsa-mir-6513, hsa-mir-548al, hsa-mir-7150, hsa-mir-4530, hsa-mir-181c, hsa-mir-12118, hsa-mir-4435-1, hsa-mir-3649, hsa-mir-6504, hsa-mir-27b,
hsa-mir-3174, hsa-mir-3198-2, hsa-mir-4511, hsa-mir-6876, hsa-mir-12114, hsa-mir-3128, hsa-mir-6892, hsa-mir-30a, hsa-mir-6875, hsa-mir-5008, hsa-mir-6860, hsa-mir-8075, hsa-mir-942, hsa-mir-320a, hsa-mir-6759, hsa-mir-6884, hsa-mir-6851, hsa-mir-6802, hsa-mir-18a, hsa-mir-6799, hsa-mir-6796, hsa-mir-1323, hsa-mir-6853, hsa-mir-6125, hsa-mir-6880,
hsa-mir-12121, hsa-mir-6854, hsa-mir-4485, hsa-mir-4326, hsa-mir-548f-1, hsa-mir-658, hsa-mir-190b, hsa-mir-4667, hsa-mir-3918, hsa-mir-186, hsa-mir-12136, hsa-mir-585, hsa-mir-4804, hsa-mir-191, hsa-mir-3691, hsa-mir-340, hsa-mir-6877, hsa-mir-143, hsa-mir-4512, hsa-mir-221, hsa-mir-3130-2, hsa-mir-3115, hsa-mir-6529, hsa-mir-34a, hsa-mir-641,
hsa-mir-381, hsa-mir-7976, hsa-mir-8071-1
